# protein-glutaryllysine deglutarylase activity

Organism: Drosophila melanogaster
Source: Gene Ontology annotations
Aspect: molecular function
Evidence codes: IBA biological aspect of ancestor

Catalysis of the reaction: N(6)-glutaryl-L-lysyl-[protein] + NAD+ + H2O = 2''-O-glutaryl-ADP-D-ribose + nicotinamide + L-lysyl-[protein].

Genes annotated directly (1):
- Sirt7 (Sirtuin 7): enables, IBA

Identifier: GO:0061697
Parent terms: is a NAD-dependent protein lysine deacylase activity
